MP_CEREBELLUM_VERMIS_HYPOPLASIA
Mus musculus, MSigDB 2026.2.Mm, Mammalian Phenotype Ontology

decrease in the number of normal cells in normal arrangement in the cerebellum vermis, typically resulting in decreased size

Exact source: MP:0000866

Members (10):
- Zic3 (zinc finger protein of the cerebellum 3)
- Msx2 (msh homeobox 2)
- Tmem67 (transmembrane protein 67)
- Cacna2d2 (calcium channel, voltage-dependent, alpha 2/delta subunit 2)
- Cers1 (ceramide synthase 1)
- L1cam (L1 cell adhesion molecule)
- Mks1 (MKS transition zone complex subunit 1)
- Zic1 (zinc finger protein of the cerebellum 1)
- Zfp423 (zinc finger protein 423)
- Zic4 (zinc finger protein of the cerebellum 4)
